Organism: Homo sapiens
Source: Enrichr library Rare Diseases GeneRIF ARCHS4 Predictions
Set type: genes associated with a disease
Resource: https://www.ncbi.nlm.nih.gov/gene/about-generif

Genes (200):
ABCC1, ABL1, ACIN1, ACTN1, ACTN4, ADAM15, ADAM9, AKT1, AKT1S1, ANAPC2, ANKRD52, ANXA11, AP3D1, APH1A, APLP2, ARHGEF11, ATP13A3, ATXN2L, ATXN7L3, B4GALT5, BAG6, BCL9L, BLTP2, CALR, CANT1,
CAPN1, CAPN2, CAPNS1, CARM1, CAST, CCAR2, CD151, CDC42BPB, CENPB, CERS2, CHMP4B, CHPF2, CKAP4, CLPTM1, CLUH, CMTR1, CNOT12, COPG1, CRTAP, CTNNA1, CTNND1, CYFIP1, DAG1, DLST, DNM2,
DVL3, ECE1, EIF3B, EIF4G1, ERF, ERGIC1, ESYT2, FAM120A, FKBP10, FLII, FLNA, FLNB, FOSL2, FURIN, GAK, GALNT2, GANAB, GATAD2A, GCN1, GIPC1, GNB2, GPR107, GRINA, HDGF, HDLBP,
HNRNPL, HNRNPUL1, IGF2R, IL13RA1, INF2, INPPL1, INTS1, IRAK1, ISY1-RAB43, ITGB1, ITGB5, ITPR3, KDM5C, KHNYN, KHSRP, LAMB2, LAMC1, LAMP1, LASP1, LMNA, LMNB2, LRP10, LRP5, LRRC59, MAN1B1,
MAPKAPK2, MGAT1, MGAT4B, MINK1, MLEC, MMP14, MOGS, MYH9, MYO1C, MYO1E, MYOF, NACC1, NCOR2, NDST1, NECTIN2, NFE2L1, NIBAN2, NOMO1, NOP9, NOTCH2, NUCB1, OGFR, OSMR, P4HB, PACSIN2,
PCNX3, PDIA3, PHRF1, PIEZO1, PKM, PLCB3, PLXNB2, PNPLA6, POFUT2, PPARD, PRKCSH, PRRC2A, PSMD3, PTBP1, PTPA, PVR, PXN, RAB1B, RAB35, RAB5C, RAD23B, RARG, RPS6KA4, RRBP1, SBNO2,
SCAF1, SDC1, SDC4, SDF4, SEC16A, SEC61A1, SEPTIN9, SERINC2, SHC1, SLC12A4, SLC16A3, SLC39A7, SLC4A2, SMG5, SNX33, SNX9, SPSB1, SQSTM1, SUPT6H, SURF4, SZRD1, TAOK2, TFE3, TICAM1, TJP2,
TLN1, TM9SF3, TM9SF4, TMBIM1, TMED9, TMEM127, TMEM214, TMEM63B, TNIP1, TPD52L2, TPM4, TRAF7, TRIM25, TRIP10, TRIP12, U2AF2, UBE2Z, UPF1, VAV2, VCP, WDR1, YKT6, ZC3H12A, ZC3H7B, ZDHHC5

Gene set: Intrahepatic cholangiocarcinoma
